# normal 27S rRNA precursor level

Organism: Schizosaccharomyces pombe
Source: PomBase single-locus phenotype annotations

A cell phenotype observed in the vegetative growth phase of the life cycle in which the amount of 27S ribosomal RNA precursor measured in a cell is normal (i.e. indistinguishable from wild type).

Genes whose perturbation gives this phenotype (1):
- hmo1 (upstream binding transcription factor, RNA polymerase I specific, Hmo1): hmo1delta (deletion, transcript expression level) PMID:24021628

Identifier: FYPO:0003399
Synonyms: normal 27S rRNA precursor level during vegetative growth; normal 27S rRNA precursor transcript level
Parent terms: is a normal rRNA or precursor level
